GO term: histone H3K36 dimethyltransferase activity
Species: Danio rerio
Database: Gene Ontology annotations
Description: Catalysis of the reaction: L-lysyl36-[histone H3] + 2 S-adenosyl-L-methionine = 2 H+ + N6,N6-dimethyl-L-lysyl36-[histone H3] + 2 S-adenosyl-L-homocysteine. This reaction is the successive addition of two methyl groups to the lysine residue at position 36 of histone H3, producing histone H3K36me2.
Identifier: GO:0140954
Synonyms: histone H3K36 dimethylase activity; histone H3K36 mono/dimethylase activity; histone lysine N-dimethyltransferase activity (H3-K36 specific)
Parent terms: is a histone H3K36 methyltransferase activity
Aspect: molecular function
Evidence codes: IEA electronic annotation

Genes annotated directly (2):
- nsd1a (nuclear receptor binding SET domain protein 1a): enables, IEA
- nsd1b (nuclear receptor binding SET domain protein 1b): enables, IEA
